Organism: Homo sapiens
Source: miEAA, GO Annotations indirect mature

microRNAs (67):
hsa-let-7b-5p, hsa-miR-1-3p, hsa-miR-10a-5p, hsa-miR-124-3p, hsa-miR-1273h-5p, hsa-miR-1297, hsa-miR-1305, hsa-miR-132-3p, hsa-miR-149-3p, hsa-miR-194-3p, hsa-miR-21-5p, hsa-miR-214-5p, hsa-miR-219a-5p, hsa-miR-223-3p, hsa-miR-26a-5p, hsa-miR-26b-5p, hsa-miR-298, hsa-miR-30a-3p, hsa-miR-30b-3p, hsa-miR-30c-1-3p, hsa-miR-30c-2-3p, hsa-miR-30d-3p, hsa-miR-30e-3p, hsa-miR-330-3p, hsa-miR-3675-3p,
hsa-miR-3677-5p, hsa-miR-3689a-3p, hsa-miR-3689b-3p, hsa-miR-3689c, hsa-miR-3714, hsa-miR-383-3p, hsa-miR-3910, hsa-miR-3926, hsa-miR-4275, hsa-miR-4276, hsa-miR-4445-5p, hsa-miR-4465, hsa-miR-4524b-3p, hsa-miR-4684-5p, hsa-miR-4728-5p, hsa-miR-4782-3p, hsa-miR-498-5p, hsa-miR-506-3p, hsa-miR-508-3p, hsa-miR-548c-3p, hsa-miR-548s, hsa-miR-548u, hsa-miR-551b-5p, hsa-miR-5581-3p, hsa-miR-5693,
hsa-miR-5697, hsa-miR-627-3p, hsa-miR-6514-3p, hsa-miR-6766-3p, hsa-miR-6779-5p, hsa-miR-6780a-5p, hsa-miR-6785-5p, hsa-miR-6788-5p, hsa-miR-6799-5p, hsa-miR-6811-3p, hsa-miR-6883-5p, hsa-miR-7-5p, hsa-miR-7106-5p, hsa-miR-7161-5p, hsa-miR-7977, hsa-miR-877-3p, hsa-miR-92a-3p

microRNA set: paranode region of axon (GO:0033270)
